Structure: long bone epiphysis
Species: Mus musculus
Database: Alliance of Genome Resources curated wild-type expression
Identifier: EMAPA:35508
Parent terms: part of long bone
Child terms with annotated genes: femur epiphysis (12); tibia epiphysis (24); humerus epiphysis (7)
Aspect: anatomical structure

Genes expressed here (22):
- Timp1 (tissue inhibitor of metalloproteinase 1): (TS28, immunohistochemistry) PMID:11052264; (TS28, northern) PMID:11052264
- Ncor1 (nuclear receptor co-repressor 1): (TS27, RT-PCR) PMID:19389355
- Atf6 (activating transcription factor 6): (TS25, immunohistochemistry) PMID:26527399
- Wwox (WW domain-containing oxidoreductase): (TS27, immunohistochemistry) PMID:18487609
- Ncor2 (nuclear receptor co-repressor 2): (TS27, RT-PCR) PMID:19389355
- Timp3 (tissue inhibitor of metalloproteinase 3): (TS28, northern) PMID:11052264
- Hspg2 (perlecan (heparan sulfate proteoglycan 2)): (TS25, immunohistochemistry) PMID:9337134
- Mmp13 (matrix metallopeptidase 13): (TS28, RNA in situ) PMID:7669731
- Tmem119 (transmembrane protein 119): (TS28, northern) PMID:20025746
- Mta1 (metastasis associated 1): (TS27, RT-PCR) PMID:19389355
- Msx1 (msh homeobox 1): (TS27, RT-PCR) PMID:19389355
- Sorbs3 (sorbin and SH3 domain containing 3): (TS27, RT-PCR) PMID:19389355
- Nsd1 (nuclear receptor-binding SET-domain protein 1): (TS27, RT-PCR) PMID:19389355
- Lcor (ligand dependent nuclear receptor corepressor): (TS27, RT-PCR) PMID:19389355
- Dmrt2 (doublesex and mab-3 related transcription factor 2): (TS28, immunohistochemistry) PMID:33707608
- Runx2 (runt related transcription factor 2): (TS28, northern) PMID:20025746
- Pramel13 (PRAME like 13): (TS27, RT-PCR) PMID:19389355
- Col2a1 (collagen, type II, alpha 1): (TS27, RT-PCR) PMID:24735995; (TS24, RT-PCR) PMID:24735995; 2 more
- Timp2 (tissue inhibitor of metalloproteinase 2): (TS28, immunohistochemistry) PMID:11052264; (TS28, northern) PMID:11052264
- Runx1 (runt related transcription factor 1): (TS27, knock-in reporter) PMID:12811823
- Plagl1 (pleiomorphic adenoma gene-like 1): (TS27, RT-PCR) PMID:19389355
- Chrdl1 (chordin-like 1): (TS26, RNA in situ) PMID:11401399

Further genes annotated to more specific terms (30):
Acan, Atf5, Col10a1, Dkk1, Dmp1, F13a1, Fn1, H4c3, Hdac4, Htra1, Ibsp, Ift140, Ihh, Mef2c, Pim2, Pth1r, Rara, Rarb, Rarg, Reck, Sik3, Sox9, Sp7, Spp1, Tgfb1,
Tgm2, Tnc, Ucma, Vcam1, Zfp354c
